NFKB2 (nuclear factor kappa B subunit 2)
Homo sapiens, ChEA3, ARCHS4 co-expression library

Content: the 300 genes whose expression follows the factor's most closely across public RNA-seq samples

Co-expressed genes (300):
TNIP1, TRAF1, EHD1, SBNO2, PIM3, RELB, BCL3, RNF19B, ICAM1, GRAMD1A, CD40, SRC, SOCS3, OGFR, RAPGEF1, TNFRSF1B, FBRS, MYO1G, MYO9B, NFKBIE, TICAM1, PFKFB3, SLAMF7, CTSZ, TNFRSF14,
PPP1R18, LILRB2, CD274, STAT6, CEBPB, TRIM25, TNFSF9, RAB35, GPR132, MAN2B1, CHMP4B, STAT5A, DUSP5, AMPD3, MAPKAPK2, FMNL1, HLA-A, SLC15A3, IL4R, VASP, CSK, TNFAIP2, MSC, CD80, GMIP,
TYK2, DOT1L, PILRA, IRF5, SLAMF1, ELF4, EHBP1L1, TRAF3, LILRB1, TAP1, IL1RN, TRIP10, ARHGEF2, CRTC2, ARAP1, TCIRG1, ZMIZ2, KDM6B, PARP10, KCNN4, PML, GRINA, TYMP, LGALS9, ZC3H12A,
TAP2, FURIN, GRN, HCK, EFHD2, HELZ2, PRKCD, EBI3, CYTH1, PTPN1, SLC43A2, MKNK2, LCP2, UNC93B1, IL4I1, CCR5, UBALD2, BATF, FNBP1, RFTN1, SH3BP1, IL1B, TMEM259, CYBA, IL27,
TGFB1, MLLT6, EMILIN2, LCP1, SLC43A3, PIK3R5, EML3, PLEKHO2, LYN, OSCAR, IRF7, IFIH1, FOSL2, IL10RA, NCF1C, LAPTM5, SEMA7A, ZBTB32, SPI1, OAS2, GRK2, CD68, TNF, NIPAL4, XAB2,
ADAM8, TFEB, PLEKHM2, ARHGEF1, PPP6R1, PTK2B, PPP1R9B, STK10, PTPN6, TNIP3, ELL, MOB3A, CCDC88B, SOCS1, MAP3K11, ISY1-RAB43, REXO1, ACOD1, HLA-B, NINJ1, NCF2, GAK, ANAPC2, PLAUR, IER5,
PPIF, SQOR, FCER2, ZBTB7B, STK40, KMT2B, B4GALT5, ARHGAP30, KLF13, MVP, SIRPA, HLX, CARMIL2, LILRB4, MGAT1, RHOG, CLASRP, DNM2, RASSF5, SOD2, IER3, UPF1, MX2, LITAF, CARD11,
NFKB1, NCF1, SIGLEC1, HCLS1, SIPA1, UBE2Z, ZNF865, C5AR1, SZRD1, MAFK, TYROBP, DCAF15, NBEAL2, ARHGDIA, ARHGAP4, WAS, ADORA2A, SLC2A6, OAS3, ABCD1, ARID5A, ARHGAP45, AP5B1, BAX, SDF4,
VAV1, PSD4, N4BP1, LILRB3, RPS6KA1, ITGB2, HDAC10, PLEKHO1, GPSM3, CD48, LSP1, RIN3, PIK3CD, IFI30, MOGS, SEPTIN9, RARA, ABTB2, ZNFX1, LAMP1, HDAC7, ADGRE5, MCL1, PARP12, GPR84,
GNAI2, TNFRSF8, SMAP2, TFE3, MSN, TNFAIP3, CSRNP1, DHX58, PSAP, LY75, IRF4, SART1, PTGS2, AP5Z1, MBD2, IL15RA, CMTR1, SMCR8, NCF1B, ZNF598, USP12, CORO1A, KHNYN, ARRB2, ABCC1,
FGR, CSNK1G2, DOCK2, CLCN7, SF1, RAB43, GNB2, PNPLA6, KDM2A, PPTC7, MMP9, RASAL3, SLC16A3, CYTH4, SPHK1, LENG8, INSIG1, JADE2, ZDHHC18, AKNA, NADK, SUPT6H, BCL2A1, MED15, SYMPK,
DRAM1, METRNL, CAPN15, LILRA3, CIC, PGGHG, WDR1, PPP1R12C, U2AF2, RAB5C, HLA-DRB1, GRK6, PITPNM1, RELT, PATL1, LRP10, DTX2, FLVCR2, AKAP17A, GBP2, AQP9, SEMA4A, FERMT3, FLII, PLEK
